Other inflammatory spondylopathies
Homo sapiens, Enrichr library PheWeb 2019

Set type: genes mapped to variants associated with a trait
Resource: http://pheweb.sph.umich.edu/

Genes (26):
HIF1AN IRX4 ZNRF3 TSLIG3A HLA-C SAMD4A KCNN3 MICA ADGB RP11-62N21.1 PTPRU HS3ST5 ATOH8 NRXN3 MAGI2 MICB PPP4R3A SYCP2L IGFBP7 EPHA4 RP11-637O19.3 AC027309.1 ETNPPL MGAM HLA-B
CCDC88C
